Organism: Schizosaccharomyces pombe
Source: PomBase single-locus phenotype annotations

Genes whose perturbation gives this phenotype (5):
- apl2 (AP-1 adaptor complex beta subunit Apl2): apl2delta (deletion, cell growth assay) PMID:19624755
- apl4 (AP-1 complex subunit gamma): apl4delta (deletion, cell growth assay) PMID:19624755
- apm1 (AP-1 complex subunit mu): apm1delta (deletion, cell growth assay) PMID:19624755
- fsv1 (SNARE Stx8): fsv1delta (deletion, microscopy) PMID:33788833; stx8deltaSN (partial_amino_acid_deletion, Not assayed or wild type, microscopy) PMID:33788833
- vas2 (AP-1 complex subunit sigma): vas2delta (deletion, cell growth assay) PMID:19624755

Phenotype: decreased protein localization to late endosome
A cell phenotype observed in the vegetative growth phase of the life cycle in which the localization of a protein to late endosomes is decreased.
Identifier: FYPO:0007059
Synonyms: decreased protein localisation to late endosome; decreased protein localization to late endosome during vegetative growth; decreased protein localization to prevacuolar compartment; decreased protein localization to prevacuolar endosome; decreased protein localization to PVE; reduced protein localization to late endosome
Parent terms: is a abnormal protein localization to endosome
